# rough endoplasmic reticulum

Organism: Homo sapiens
Source: miEAA, miRPathDB GO Cellular component mature

microRNAs (4):
hsa-miR-125b-1-3p, hsa-miR-1537-3p, hsa-miR-196a-5p, hsa-miR-484
